Phenotype: MAP kinase kinase activity
Species: Danio rerio
Database: ZFIN single-gene phenotypes, by affected structure or process
Description: Catalysis of the concomitant phosphorylation of threonine (T) and tyrosine (Y) residues in a T-X-Y motif in the activation loop of a MAP kinase (MAPK) substrate.
Identifier: GO:0004708
Synonyms: ERK activator kinase activity; MAPK activator activity; MAPKK activity
Parent terms: is a protein serine/threonine/tyrosine kinase activity
Aspect: molecular function

Genes whose perturbation gives this phenotype (2):
- kmt2d (lysine methyltransferase 2D): (process quality) WT + MO5-kmt2d ZDB-PUB-150819-11; (increased rate) EKW + MO5-kmt2d ZDB-PUB-180719-8
- mtmr8 (myotubularin related protein 8): (disrupted) AB + MO1-mtmr8 ZDB-PUB-100910-31
